Organism: Mus musculus
Source: RegNetwork

Targets (316):
Abcf1, Abl2, Ablim2, Abtb3, Ace2, Acsl1, Actg1, Adgrl1, Afap1l1, Aff4, Agbl5, AI118078, Anapc16, Ank3, Ankfy1, Arhgap12, Arhgef38, Arih2, Armc2, Arrdc2, Arrdc3, Arsj, Asxl1, Atf2, Atp6ap2,
Atxn2, B3gat3, Bach2, Baz1b, Baz2b, Bcl2l11, Bcl6, Bdnf, Bicd2, Blzf1, Bmp2k, Brwd1, Bst1, Btrc, Cadm1, Calcr, Camk2b, Camk2g, Cask, Cbx5, Ccdc138, Ccdc92b, Ccndbp1, Cdc42bpa, Cdc42bpg,
Cdc6, Cdip1, Cdkn1a, Celf2, Cep350, Cept1, Cgrrf1, Chd3, Chd6, Chl1, Cimap3, Clca2, Clcf1, Clec1a, Clec2m, Cnnm4, Cops7b, Creb1, Crk, Csmd1, Csnk1g1, Ctdspl, Ctnnbip1, Cyth1, Dazap1,
Dctn2, Dedd, Denr, Des, Dlgap2, Dock11, Dohh, Dpf1, Dpp3, E2f3, E2f7, Ebf2, Eif3j1, Elavl2, Elovl6, Emd, Epdr1, Epha5, Epha8, Eri3, Esrrg, Fbf1, Fbxo30, Fcrla, Fign,
Flt1, Fnbp1l, Fosl2, Frs2, Fxr2, Gabrb2, Galnt1, Galr2, Gata3, Gata6, Gm13749, Gpatch2l, Gpcpd1, Gpt, Grin2b, Grm3, Gtf2h1, Gtf2i, H3f3b, Has3, Hcar2, Herc1, Hivep2, Hoxa1, Hoxa3,
Hoxb3, Hoxd1, Hoxd10, Hs6st2, Hspb8, Id4, Ier3, Iffo2, Igf2bp2, Igsf1, Igsf3, Inhbb, Ino80d, Irs4, Itga7, Itgax, Itgb1, Itm2a, Itsn1, Jmjd8, Kcna1, Kcnc3, Kctd16, Kdr, Kif18a,
Kl, Klc2, Klf11, Klf4, Klhl29, Kpnb1, Lancl1, Lbp, Lcp2, Lgalsl, Lhfpl4, Lmbr1l, Lrrk1, Ltbp1, Ltbr, Ly6c1, Ly6c2, Mageb4, Map2k6, Map3k7, Mapkbp1, Mapre1, Marchf9, Mbnl2, Mbnl3,
Mcmbp, Med1, Mindy2, Mlycd, Mrps17, Mtf1, Mtf2, Mtmr1, Mtmr3, Mtss2, Mybl1, Mycbp, Myo5b, Myt1l, Naa15, Nacc1, Ncoa6, Ncor2, Nf1, Nfat5, Nono, Npas3, Npnt, Nr5a2, Nr6a1,
Nrp2, Nsd3, Nudt11, Nup50, Nxph1, Odz2, Pafah1b1, Pakap, Pan2, Patl1, Pax9, Pcdh10, Pdzk1, Pgbd1, Pgghg, Phf8, Plekhh3, Pomt2, Popdc2, Pou2f1, Ppp1r14c, Prkra, Prtg, Pten, Ptp4a2,
Ptprn2, Purg, Rab21, Rap2a, Rapgef2, Rb1cc1, Rbm12, Rbm27, Rc3h2, Rgs8, Rhpn2, Ring1, Rnf121, Rora, Rprd1a, S100a14, Scamp5, Scn3a, Scn4a, Sdc1, Sec11a, Sec23ip, Serp1, Sertad4, Sftpc,
Sh3d19, Sh3pxd2a, Shb, Slc25a1, Slc25a2, Slc35g1, Slc38a2, Slc41a2, Slc44a1, Slc6a5, Smap1, Smtnl2, Snx12, Snx4, Son, Spag9, Spata9, Spty2d1, Srsf1, Stk24, Stk4, Svop, Syne1, Taf12, Tbkbp1,
Tent4b, Tent5b, Tfap2c, Tiam1, Tmem121b, Tmem132e, Tmem134, Tmem183a, Tmem229b, Tmem260, Tmod1, Tnni3k, Tnrc6b, Traip, Trim39, Trim66, Triqk, Trpm8, Tspan7, Twf2, Tyrobp, Ubxn7, Usf2, Usp12, Usp45,
Usp46, Vezt, Vwc2l, Wbp2nl, Wnk3, Wnt8a, Wnt9b, Zfp367, Zfp608, Zfp64, Zfp644, Zfp706, Zfp827, Zfp91, Zmynd11, Zswim9

Regulator: mmu-miR-10b-5p
